Cell type: bulliform cell, leaf
Species: Oryza sativa
Database: Plant Cell Marker DataBase
Plant Ontology: PO:0004001
Tissue: leaf

Markers, experimental evidence (3):
- LOC4340445 (homeobox-leucine zipper protein ROC8-like): PMID 32559019
- LOC_Os02g45250: PMID 21596949
- Os06g0207966: PMID 32559019
